Pathway: Androgen and Estrogen Metabolism
Species: Rattus norvegicus
Database: SMPDB, Enrichment Map gene sets
Identifier: SMP0000068
Note: members projected from human orthologs

Genes (10):
Akr1d1, Cyp17a1, Cyp19a1, Hsd17b1, Hsd17b3, Srd5a1, Sts, Sult2b1, Ugt2b17, Ugt2b34l1
